GO term: histone isonicotinyltransferase activity
Species: Rattus norvegicus
Database: Gene Ontology annotations
Description: Catalysis of the reaction: isonicotinyl-CoA + histone = coA + N(6)-isonicotinyl-histone.
Identifier: GO:0140230
Parent terms: is a histone modifying activity
Aspect: molecular function
Evidence codes: ISO sequence orthology

Genes annotated directly (1):
- Ep300 (EP300 lysine acetyltransferase): enables, ISO
